Organism: Xenopus tropicalis
Source: Gene Ontology annotations
Aspect: biological process
Evidence codes: ISS sequence or structural similarity

Genes annotated directly (1):
- znrf3 (zinc and ring finger 3): acts upstream of or within, ISS

Further genes annotated to more specific terms (1):
rab5c

GO term: stem cell proliferation
The multiplication or reproduction of stem cells, resulting in the expansion of a stem cell population. A stem cell is a cell that retains the ability to divide and proliferate throughout life to provide progenitor cells that can differentiate into specialized cells.
Identifier: GO:0072089
Parent terms: is a cell population proliferation
Child terms with annotated genes: hematopoietic stem cell proliferation (1)
